# M16.3 T cells

Organism: Homo sapiens
Source: BloodGen3 blood transcription modules
Method: co-expression across 16 blood transcriptome conditions

Genes (145):
- MARCHF1
- SEPTIN6
- ABHD17C (abhydrolase domain containing 17C, depalmitoylase)
- ACD (ACD shelterin complex subunit and telomerase recruitment factor)
- AKAP10 (A-kinase anchoring protein 10)
- AKIP1 (A-kinase interacting protein 1)
- ANKMY1 (ankyrin repeat and MYND domain containing 1)
- APH1A (aph-1A gamma-secretase subunit)
- ATP1A1 (ATPase Na+/K+ transporting subunit alpha 1)
- ATP5MK (ATP synthase membrane subunit k)
- ATR (ATR checkpoint kinase)
- BRI3BP (BRI3 binding protein)
- CASP6 (caspase 6)
- CCDC102A (coiled-coil domain containing 102A)
- CCDC106 (coiled-coil domain containing 106)
- CCDC9B (coiled-coil domain containing 9B)
- CCL4L1 (C-C motif chemokine ligand 4 like 1)
- CCNC (cyclin C)
- CD300LB (CD300 molecule like family member b)
- CD3G (CD3 gamma subunit of T-cell receptor complex)
- CD8A (CD8 subunit alpha)
- CDKN1C (cyclin dependent kinase inhibitor 1C)
- CEP131 (centrosomal protein 131)
- CEP85 (centrosomal protein 85)
- CLN5 (CLN5 lysosomal BMP synthase)
- CMAHP (cytidine monophospho-N-acetylneuraminic acid hydroxylase, pseudogene)
- COLQ (collagen like tail subunit of asymmetric acetylcholinesterase)
- COMMD10 (COMM domain containing 10)
- COQ6 (coenzyme Q6, monooxygenase)
- CPT1B (carnitine palmitoyltransferase 1B)
- CRIP2 (cysteine rich protein 2)
- CTC1 (CST telomere replication complex component 1)
- CXCL5 (C-X-C motif chemokine ligand 5)
- DAAM1 (dishevelled associated activator of morphogenesis 1)
- DCLRE1C (DNA cross-link repair 1C)
- DERL2 (derlin 2)
- DUS3L (dihydrouridine synthase 3 like)
- DUSP5 (dual specificity phosphatase 5)
- DUSP6 (dual specificity phosphatase 6)
- DYNLRB2 (dynein light chain roadblock-type 2)
- DYNLT3 (dynein light chain Tctex-type 3)
- DYRK2 (dual specificity tyrosine phosphorylation regulated kinase 2)
- ELOVL6 (ELOVL fatty acid elongase 6)
- FASTKD4 (FASTK mitochondrial RNA regulator 4)
- FIG4 (FIG4 phosphoinositide 5-phosphatase)
- FUT6 (fucosyltransferase 6)
- GCHFR (GTP cyclohydrolase I feedback regulator)
- GIPC1 (GIPC PDZ domain containing family member 1)
- H2BC9 (H2B clustered histone 9)
- HDC (histidine decarboxylase)
- HDHD2 (haloacid dehalogenase like hydrolase domain containing 2)
- HES6 (hes family bHLH transcription factor 6)
- IGBP1P1 (IGBP1 pseudogene 1)
- IKBIP (IKBKB interacting protein)
- IQCN (IQ motif containing N)
- ITGA4 (integrin subunit alpha 4)
- ITM2C (integral membrane protein 2C)
- KLRC2 (killer cell lectin like receptor C2)
- LAIR2 (leukocyte associated immunoglobulin like receptor 2)
- LCK (LCK proto-oncogene, Src family tyrosine kinase)
- LGALS2 (galectin 2)
- LIX1L (limb and CNS expressed 1 like)
- LOC130773
- LOC149448
- LOC205251
- LOC441743
- LOC642083
- LOC642197
- LOC645236
- LOC649754
- LOC649841
- LOC651575
- LOC651751
- LOC728715
- LOC730746
- LRRC14 (leucine rich repeat containing 14)
- HS.197143
- HS.25892
- HS.551538
- HS.567460
- HS.570385
- MAP7 (microtubule associated protein 7)
- MATR3 (matrin 3)
- MIX23 (mitochondrial matrix import factor 23)
- MRPL38 (mitochondrial ribosomal protein L38)
- MST1 (macrophage stimulating 1)
- MYOM2 (myomesin 2)
- NIPSNAP3A (nipsnap homolog 3A)
- NME2 (NME/NM23 nucleoside diphosphate kinase 2)
- NOAZFP (nucleolar atypical zinc finger)
- NR2C2AP (nuclear receptor 2C2 associated protein)
- NRARP (NOTCH regulated ankyrin repeat protein)
- NT5E (5'-nucleotidase ecto)
- OMA1 (OMA1 zinc metallopeptidase)
- PCED1A (PC-esterase domain containing 1A)
- PICK1 (protein interacting with PRKCA 1)
- PIGX (phosphatidylinositol glycan anchor biosynthesis class X)
- PIK3C2B (phosphatidylinositol-4-phosphate 3-kinase catalytic subunit type 2 beta)
- PPIE (peptidylprolyl isomerase E)
- PRMT2 (protein arginine methyltransferase 2)
- PRPF38A (pre-mRNA processing factor 38A)
- PRR5L (proline rich 5 like)
- PTP4A3 (protein tyrosine phosphatase 4A3)
- RAB11FIP5 (RAB11 family interacting protein 5)
- RASA3 (RAS p21 protein activator 3)
- RBM14 (RNA binding motif protein 14)
- RBMX2 (RNA binding motif protein X-linked 2)
- RGS12 (regulator of G protein signaling 12)
- RIN2 (Ras and Rab interactor 2)
- RNF5 (ring finger protein 5)
- RNPC3 (RNA binding region (RNP1, RRM) containing 3)
- S100PBP (S100P binding protein)
- SDHAP3 (SDHA pseudogene 3)
- SEC22A (SEC22 homolog A, vesicle trafficking protein)
- SIGIRR (single Ig and TIR domain containing)
- SLC45A3 (solute carrier family 45 member 3)
- SLC7A6 (solute carrier family 7 member 6)
- SMARCA5 (SNF2 related chromatin remodeling ATPase 5)
- SNF8 (SNF8 subunit of ESCRT-II)
- SNORD31 (small nucleolar RNA, C/D box 31)
- SNX29P2 (sorting nexin 29 pseudogene 2)
- SPIDR (scaffold protein involved in DNA repair)
- ST6GALNAC6 (ST6 N-acetylgalactosaminide alpha-2,6-sialyltransferase 6)
- SULT1A3 (sulfotransferase family 1A member 3)
- SULT1A4 (sulfotransferase family 1A member 4)
- SWAP70 (switching B cell complex subunit SWAP70)
- TAPT1 (transmembrane anterior posterior transformation 1)
- TARBP1 (tRNA guanosine 2 -O-methyltransferase TARBP1)
- TERF1 (telomeric repeat binding factor 1)
- TIA1 (TIA1 cytotoxic granule associated RNA binding protein)
- TKTL1 (transketolase like 1)
- TMEM62 (transmembrane protein 62)
- TMEM80 (transmembrane protein 80)
- TNFRSF4 (TNF receptor superfamily member 4)
- TRAPPC2B (trafficking protein particle complex subunit 2B)
- TRIB2 (tribbles pseudokinase 2)
- TRMT10C (tRNA methyltransferase 10C, mitochondrial RNase P subunit)
- TSPAN3 (tetraspanin 3)
- VSTM1 (V-set and transmembrane domain containing 1)
- XRCC1 (X-ray repair cross complementing 1)
- YPEL1 (yippee like 1)
- ZNF212 (zinc finger protein 212)
- ZNF264 (zinc finger protein 264)
- ZNF266 (zinc finger protein 266)
- ZNF91 (zinc finger protein 91)

Module aggregate: A6
